Disease: immunodeficiency 50
Species: Xenopus tropicalis
Database: Alliance of Genome Resources disease annotations
Description: A combined immunodeficiency characterized by profound lymphopenia, hypogammaglobulinemia, poor immune response to vaccine antigens, fluctuating neutropenia and onset in early childhood of recurrent bacterial or varicella zoster virus infections that has material basis in hemizygous mutation in MSN on chromosome Xq12.
Identifier: DOID:0112001
Synonyms: CID due to moesin deficiency; combined immunodeficiency due to Moesin deficiency; IMD50; immunodeficiency 50, X-linked recessive; MSN-related combined immunodeficiency; MSN-related condition
Parent terms: is a X-linked recessive disease; is a combined immunodeficiency
Evidence codes: IEA electronic annotation

Associated genes (1):
- msn (moesin): implicated via orthology, IEA based on MSN (Hsa)
